Organism: Homo sapiens
Source: Harmonizome dataset DGIdb Drug Targets 2026
Set type: drug
Association: protein-drug associations by data aggregation and curation
Measurement: association by data aggregation

Genes (13):
- MPO (myeloperoxidase)
- HSPA4 (heat shock protein family A (Hsp70) member 4)
- NOS1 (nitric oxide synthase 1)
- PTGS2 (prostaglandin-endoperoxide synthase 2)
- G6PD (glucose-6-phosphate dehydrogenase)
- TDP1 (tyrosyl-DNA phosphodiesterase 1)
- PTGS1 (prostaglandin-endoperoxide synthase 1)
- APEX1 (apurinic/apyrimidinic endodeoxyribonuclease 1)
- CYP2C9 (cytochrome P450 family 2 subfamily C member 9)
- CYP2C19 (cytochrome P450 family 2 subfamily C member 19)
- CYP1A2 (cytochrome P450 family 1 subfamily A member 2)
- CYP2D6 (cytochrome P450 family 2 subfamily D member 6 (gene/pseudogene))
- EHMT2 (euchromatic histone lysine methyltransferase 2)

Set: NIMESULIDE
Link: https://dgidb.org/results?searchType=drug&searchTerms=NIMESULIDE
